# type ii transforming growth factor beta receptor binding

Organism: Homo sapiens
Source: Harmonizome dataset GO Molecular Function Annotations 2015
Set type: molecular function

Interacting selectively and non-covalently with a type II transforming growth factor beta receptor. (Gene Ontology, GO_0005114)

Genes (7):
BAMBI, TGFB2, TGFB1, TGFBR1, ENG, TGFBR3, TGFB3

Link: http://amigo.geneontology.org/amigo/term/GO:0005114
